Transcription factor: ZNF474 (zinc finger protein 474)
Species: Homo sapiens
Database: ChEA3 tissue library, adipose
Content: genes co-expressed with the factor in samples of this tissue

Co-expressed genes (300):
CCN4, SNAI2, MORF4L2, TMEM119, NNMT, IKBIP, NUDT11, FN1, LPAR1, SLC44A1, MB21D2, WNT5A, P4HA3, IL36R, SLC38A4, HS6ST1, RPL29P19, PTGS1, ABC14-864958H18.2, CALU, YAP1P1, TXNRD1, CLEC11A, ADAMTS2, PAPPA2,
TMEM263, SAP30, TRNP1, GOPC, DNAJC1, OSTC, LAMC1, GCNT1, TRPV4, POPDC3, LOX, DKK1, SEC14L2, TSPAN5, TCEAL9, COL3A1, CUL4B, RECK, COL1A2, COPS8, RPL22L1, MEIS3, ELOVL4, PCDHGB4, PHETA2,
POGLUT2, GPX8, GCLM, FGF7, ALDH1L2, ANO4, P4HA2, MOXD1, P4HA1, HIF1A, ITGBL1, C8orf48, PRKD1, FKBP7, JAM3, BASP1, TCEAL3, FKBP14, OLFML3, COPB2, HOMER1, BEND6, FBN1, MARCHF10, CDH10,
KCTD17, LMAN1, FSTL1, PTK7, FKBP10, SLC7A11, PTX3, MARCKS, CTHRC1, PDGFRA, MINAR1, ARMCX2, TWSG1, PPIC, SLC2A10, PDIA5, ULBP1, CCDC54, CASP3, BCAT1, MAN2A1, NTNG2, RP11-443P15.2, TGIF1, COL6A3,
ALPK2, UGDH, PRR16, SGTB, TPST1, FZD8, GALNT10, OAT, COL7A1, CRISPLD2, CFAP96, KDM5B, SPOCK1, MFAP2, RAB23, TRAM2, CHN1, CDH11, SHC3, DEPDC7, TXNDC5, ALCAM, SLC38A2, ADAM10, MINPP1,
MEDAG, REXO2, MTHFD1L, SCRN1, TPM4, FEZ1, KDELR2, GARS1, NEXN, TLCD3A, SAMTOR, DNAJB4, TIMP1, PPP1R3C, TMED3, NCS1, THBS1, ZNF425, GOLM1, PDE7B, DIRC1, SRXN1, RAB34, C8orf88, MTHFD2,
DDAH1, WIPI1, PAPPA, EIF2S2, GGTLC4P, DNAJC12, EID3, MPZL1, CHD3, THY1, PDE4D, SMYD3, DEPTOR, ZNF497, PCDHGB5, HS3ST3B1, SEC24D, IGF2BP2, COL5A2, MMP14, KCNK2, SH3PXD2B, UCK2, STT3A, WEE1,
SPCS3, PKDREJ, CCNE1, ADAM9, PIGK, MARVELD1, ALDH18A1, NREP, RCN3, AC226119.4, ENTPD7, BAG2, IFT80, FAP, DZIP1, BEX3, LRRC73, CCDC74A, CCDC136, FBLN5, KIF7, ITGA5, SAMD15, STC2, CCDC8,
TUSC3, DOK4, SLC1A1, GSR, LAMP2, GNB4, DDOST, KCNE4, SGMS2, PRKG1, HTR2A, TMTC3, TLCD5, LAMB1, NCAM2, MBOAT2, ZNF286A, CHMP1B, TXN, CBS, G3BP2, DSCC1, YIPF5, TPBG, GUCY2D,
RP11-495P10.9, GLT8D1, TRAM1, LRRC42, ANKRD34A, LRP12, ZFP69B, NXN, CLIC4, NID1, FAM171B, CENPS, RCC1, SIX2, SCN8A, RAD1, RBBP8, CNN2, DSP, PCDHGA12, FAM167A, KIF3C, RUNX2, EHD3, SERPINH1,
TIPE3, EXT2, TPM2, COL5A1, SUGCT, VDR, PFKM, SLC9D1, CERCAM, DUX4L26, PRKCA, HTR7P1, COL8A1, ATL1, MFGE8, CEP15, IFI27L2, RPS6KA2, LAYN, RPL32P29, NT5DC2, UST, BAX, CKAP4, NSF,
IL17RB, FAS, PDIA3, P3H3, RAI14, ARL9, HS2ST1, FRMD6, CHEK1, TMEM39A, VKORC1, MCU, PCDHGA11, XPOT, PCOLCE, KDELR3, GPR161, HSPA13, TBPL1, CPNE7, P3H1, ATP8B2, MYDGF, SSR3, FKBP11
